Gene set: REACTOME_CHD_CHROMATIN_REMODELERS
Species: Mus musculus
Database: MSigDB 2026.2.Mm, Reactome pathways
Description: CHD chromatin remodelers
Exact source: R-MMU-9937848

Members (106):
- H3c6 (H3 clustered histone 6)
- H4c18 (H4 clustered histone 18)
- H4c17 (H4 clustered histone 17)
- Chd7 (chromodomain helicase DNA binding protein 7)
- H2ac12 (H2A clustered histone 12)
- H2ax (H2A.X variant histone)
- Ube2i (ubiquitin-conjugating enzyme E2I)
- H2bc18 (H2B clustered histone 18)
- H4c8 (H4 clustered histone 8)
- H2ac18 (H2A clustered histone 18)
- H3c15 (H3 clustered histone 15)
- H2bc12 (H2B clustered histone 12)
- H2bc27 (H2B clustered histone 27)
- H2ac20 (H2A clustered histone 20)
- H3c1 (H3 clustered histone 1)
- H3c8 (H3 clustered histone 8)
- H4c12 (H4 clustered histone 12)
- Zmynd8 (zinc finger, MYND-type containing 8)
- Zfp687 (zinc finger protein 687)
- H2ac13 (H2A clustered histone 13)
- Chd8 (chromodomain helicase DNA binding protein 8)
- Gatad2a (GATA zinc finger domain containing 2A)
- Cdk2ap1 (cyclin dependent kinase 2 associated protein 1)
- Sumo1 (small ubiquitin-like modifier 1)
- H2ac19 (H2A clustered histone 19)
- H4c16 (H4 histone 16)
- H3c11 (H3 clustered histone 11)
- H2ac1 (H2A clustered histone 1)
- Cdk2ap1rt (cyclin dependent kinase 2 associated protein 1 retrotransposed)
- Ikzf2 (IKAROS family zinc finger 2)
- H2bc13 (H2B clustered histone 13)
- H2bc3 (H2B clustered histone 3)
- H3c2 (H3 clustered histone 2)
- H4c9 (H4 clustered histone 9)
- H2az2 (H2A.Z histone variant 2)
- Cbx1 (chromobox 1)
- Nr2f2 (nuclear receptor subfamily 2, group F, member 2)
- H3c14 (H3 clustered histone 14)
- H4c2 (H4 clustered histone 2)
- H3f3b (H3.3 histone B)
- H2ac4 (H2A clustered histone 4)
- Zfp592 (zinc finger protein 592)
- H4c3 (H4 clustered histone 3)
- H2ac8 (H2A clustered histone 8)
- H4c11 (H4 clustered histone 11)
- H2ac11 (H2A clustered histone 11)
- Rbbp4 (retinoblastoma binding protein 4, chromatin remodeling factor)
- Chd3 (chromodomain helicase DNA binding protein 3)
- Zfp532 (zinc finger protein 532)
- Wdr5 (WD repeat domain 5)
- H2aj (H2J.A histone)
- H3c7 (H3 clustered histone 7)
- Ctnnb1 (catenin beta 1)
- H2ac22 (H2A clustered histone 22)
- Fam124b (family with sequence similarity 124, member B)
- H2bc7 (H2B clustered histone 7)
- Pwwp2b (PWWP domain containing 2B)
- H2ab1 (H2A.B variant histone 1)
- Phf6 (PHD finger protein 6)
- H3c10 (H3 clustered histone 10)
- H2bc6 (H2B clustered histone 6)
- H2ac24 (H2A clustered histone 24)
- H3f3a (H3.3 histone A)
- H2ab2 (H2A.B variant histone 2)
- Hdac1 (histone deacetylase 1)
- Mbd3l2 (methyl-CpG binding domain protein 3-like 2)
- H2ab3 (H2A.B variant histone 3)
- Mta3 (metastasis associated 3)
- H2ac23 (H2A clustered histone 23)
- H2bc8 (H2B clustered histone 8)
- Ikzf3 (IKAROS family zinc finger 3)
- H3c13 (H3 clustered histone 13)
- H2bc1 (H2B clustered histone 1)
- Rbbp7 (retinoblastoma binding protein 7, chromatin remodeling factor)
- H2ac10 (H2A clustered histone 10)
- H4c1 (H4 clustered histone 1)
- Cdk2ap2 (cyclin dependent kinase 2 associated protein 2)
- Mbd2 (methyl-CpG binding domain protein 2)
- H2bc4 (H2B clustered histone 4)
- H2ac15 (H2A clustered histone 15)
- H2bc9 (H2B clustered histone 9)
- H2ac6 (H2A clustered histone 6)
- H4c14 (H4 clustered histone 14)
- Mta1 (metastasis associated 1)
- H4c4 (H4 clustered histone 4)
- Mbd3l1 (methyl-CpG binding domain protein 3-like 1)
- Nr2c2 (nuclear receptor subfamily 2, group C, member 2)
- Gatad2b (GATA zinc finger domain containing 2B)
- Adnp (activity-dependent neuroprotective protein)
- Pwwp2a (PWWP domain containing 2A)
- H2bc26 (H2B clustered histone 26)
- H2bc21 (H2B clustered histone 21)
- H2bc23 (H2B clustered histone 23)
- H3c3 (H3 clustered histone 3)
- H2bc22 (H2B clustered histone 22)
- H2bc24 (H2B clustered histone 24)
- H2ac7 (H2A clustered histone 7)
- Mta2 (metastasis-associated gene family, member 2)
- H3c4 (H3 clustered histone 4)
- Chd4 (chromodomain helicase DNA binding protein 4)
- H4c6 (H4 clustered histone 6)
- H2bc15 (H2B clustered histone 15)
- Zfp827 (zinc finger protein 827)
- H2bc11 (H2B clustered histone 11)
- Mbd3 (methyl-CpG binding domain protein 3)
- Chd5 (chromodomain helicase DNA binding protein 5)
